nuclear polyadenylation-dependent snoRNA catabolic process
Canis lupus familiaris, Gene Ontology annotations

The chemical reactions and pathways occurring in the nucleus and resulting in the breakdown of a small nucleolar RNA (snoRNA) molecule, initiated by the enzymatic addition of a sequence of adenylyl residues (polyadenylation) at the 3' end the target snoRNA.

Identifier: GO:0071036
Parent terms: is a sno(s)RNA catabolic process; is a nuclear RNA surveillance
Aspect: biological process
Evidence codes: IBA biological aspect of ancestor; IEA electronic annotation

Genes annotated directly (2):
- EXOSC10 (exosome component 10): involved in, IBA; IEA
- ZCCHC7 (zinc finger CCHC-type containing 7): involved in, IBA; IEA
